Zeb1 (zinc finger E-box binding homeobox 1)
Rattus norvegicus, TransmiR v3, literature

Repressed microRNAs (1):
- rno-mir-183: H9C2, ChIP; PMID 28743963
